DisGeNET
Organism: Homo sapiens
Source: Enrichr
Each entry lists genes associated with a disease.

Motor Neuron Disease, Upper: PRDX3, ALS2, VIM, PNPLA6, VPS37A, DYNC1H1, SOD1
Motor Skills Disorders: SHANK1, OGG1, PTEN, DISC1, AKAP5, CAMKMT, CLN6, FGFR2
Motor axonal neuropathy: GAN, CTDP1, KLC2, AAAS, COASY
Motor deterioration: CLN5, HGSNAT, RBM28, GALC, MECP2, PRKAR1B, CLN6
Motor disturbances: MAPT, MAOB, HTT, PRNP, SCN8A, COMT, SOD1
Mowat-Wilson syndrome: NHERF2, MEF2C, ZEB2, SCAF11, GEMIN2, SOX10, PHOX2B
Mucocutaneous candidiasis: IL17A, NUDT11, AIRE, CLEC7A, IL23A, CARD9
Mucopolysaccharidosis III: HGSNAT, ARSB, NAGLU, ARSG, GNS, SGSH
Mucopolysaccharidosis VI: ADAMTS5, ARSA, ARSB, ALAS2, GUSB
Mucopolysacchariduria: FUCA1, GNPTAB, IDUA, NAGLU, SUMF1, GUSB, RMRP
Mullerian aplasia: FSHR, LHX1, ICR1, SHOX, TBX6, TSPY1, WNT4
Multiple Chemical Sensitivity: NOS3, CCKBR, CYP2D6, NOS2, SOD2
Multiple Mitochondrial Dysfunctions Syndrome: ISCA2, ISCA1, BOLA3, NFU1, IBA57
Multiple Sclerosis, Chronic Progressive: IL10, MX1, CD8A, PLP1, CTLA4, MBP, MMP9, HNRNPA1
Multiple Sclerosis, Secondary Progressive: ISG20, IL2RA, IFNG, IFNB1, TNF, FOXP3, VEGFA
Multiple Sulfatase Deficiency Disease: ARSA, STS, PYCARD, ARSH, SUMF1, MIR95, SGSH
Multiple fibrofolliculomas: FLCN, MET, BHD, HIF1A, FNIP1, SSH2
Multiple mitochondrial DNA deletions: TYMP, SLC25A4, RRM2B, TWNK, POLG2, POLG
Multiple pancreatic cysts: PKHD1, WDR19, DZIP1L, RBM8A, NPHP3, VHL
Multiple prenatal fractures: COL1A2, COL1A1, TAPT1, CRTAP, LBR, PPIB, P3H1
Multiple pterygium syndrome: MYH3, CHRNG, GBE1, TPM2, PTPN11, RAPSN, IRF6
Multiple self-healing squamous epithelioma: PTCH1, FANCC, TGFBR1, CDC14B, ZNF169
Multiple small medullary renal cysts: JAG1, TMEM67, RPGRIP1L, UMOD, CC2D2A
Multiple synostosis syndrome: FGF9, NOG, GDF5, MPV17, GDF6
Muscle Tone Atonic: LETM1, MECP2, RRM2B, CHST14, KANSL1, ABAT
Muscle fiber inclusion bodies: MYH2, MYOT, GNE, SQSTM1, HNRNPA1
Muscle fiber necrosis: SGCG, ACTA1, COL6A1, COL6A3, COL6A2, TWNK, POLG
Muscular dystrophy congenital, merosin negative: LAMA2, AGTR1, DAG1, CSPG4, NFKB1
Myasthenia Gravis, Generalized: BW61, POMC, FAS, HLA-DPB1, HLA-B, MUSK, CFB, HLA-DRB1
Myasthenic Syndrome: ACHE, DPAGT1, PREPL, DOK7, CHAT, PLEC
Mycobacterium avium infection: CD70, STAT4, TNFSF4, TNFRSF9, TNFSF9, TNFSF8
Mydriasis: ACTA2, CALCA, NRG1, APOE, PHOX2B
Myelitis: CSF2, HLA-DPB1, LAMC2, S100B, POU2F3, AQP4
Myelodysplastic syndrome, no ICD-O subtype: YWHAE, SETBP1, FANCB, PAFAH1B1, RARS1, TET2, SF3B1
Myelofibrosis due to another disorder: CDR1, STAT5B, MMRN1, STAT3, MVD, RUNX1T1, JAK2, STAT5A
Myeloid Metaplasia: CXCL8, BCR, CXCR2, CD34, JAK2
Myeloid hyperplasia: ZFP36, CSF2, FLT3, POFUT1, MIR155, FGFR1
Myelolipoma: NGFR, KIT, SDC1, MPO, CD34, GP9
Myocardial Stunning: PLN, CAT, TNNI3, ATP2A2, TNF, NOS2, PRH2
Myocardial hypoxia: FSD1L, FSD1, MIR21, HIF1A, KHK, SF3B1, VEGFA, PGF
